Organism: Homo sapiens
Source: Orphanet rare diseases and associated genes

Associated genes (1):
- REEP2 (receptor accessory protein 2): disease-causing germline mutation(s) (loss of function), PMID:24388663

Disease: Autosomal spastic paraplegia type 72
A rare autosomal dominant pure hereditary spastic paraplegia characterized by early childhood onset of slowly progressive crural spastic paraparesis presenting with spastic gait, mild stiffness at rest, hyperreflexia (in lower limbs), extensor plantar responses and, in some, mild postural tremor, pes cavus, sphincter disturbances and sensory loss at ankles.
Identifier: ORPHA:401849
Parent terms: is a Autosomal dominant pure spastic paraplegia; is a Autosomal recessive pure spastic paraplegia
